septin ring assembly (GO:0000921)
Homo sapiens, miEAA, GO Annotations indirect mature

microRNAs (5):
hsa-miR-192-5p, hsa-miR-215-5p, hsa-miR-424-5p, hsa-miR-497-5p, hsa-miR-503-5p
